Transcription factor: BCL9 (BCL9 transcription coactivator)
Species: Homo sapiens
Database: TransmiR v3, ChIP-seq

Level 1: binding at a predicted promoter (1):
hsa-mir-3940

Level 2: binding at a promoter supported by high-throughput data (3):
hsa-mir-638 hsa-mir-6793 hsa-mir-4748
